PMC5303736-Table 1.XLSX-Sheet7-Table S1-7 Differentially Methylated Genes In SW48 Cells Treated With 5-FU And 5-azadC Versus Untreated Control STK36
Homo sapiens, Enrichr library Rummagene kinases

Study: PMC5303736
Set type: gene sets mined from supplementary tables of open-access papers
Resource: https://rummagene.com/

Genes (1158):
AACS AASS ABAT ABCE1 ABHD5 ABRACL ACAA2 ACOXL ACTBL2 ACTN1 ACTRT2 ADAD1 ADAM11 ADAM17 ADAM8 ADAMTS1 ADAMTS15 ADAMTS16 ADAMTS2 ADAMTS9 ADCY10 ADCYAP1 ADGRA1 ADGRD1 ADGRF1
ADGRV1 ADRA1A AFF1 AGBL1 AGK AGL AGRN AGTPBP1 AGTR1 AGXT AHCTF1 AHCYL2 AHNAK2 AIMP1 AK9 AKAP7 AKIRIN2 AKT3 ALG10 ALG10B AMPD3 ANK3 ANKFY1 ANKH ANKRD34A
ANO4 ANP32E ANXA1 ANXA4 AP3M2 APOB AQR ARAP1 ARB2A ARHGAP12 ARHGAP21 ARHGAP23 ARHGAP25 ARHGAP32 ARHGDIG ARID1B ARID2 ARID5B ARL9 ARMC1 ARMH3 ARMH4 ARPC4 ARPP21 ARSB
ARSG ART3 ASAP1 ASB4 ASCC2 ASGR2 ASH1L ASIC2 ASIP ASTL ATAD1 ATAD2B ATAD5 ATF3 ATG16L1 ATG4C ATIC ATM ATOSA ATP11A ATP2B2 ATP5MC3 ATP6V0A1 ATP6V1B1 ATXN1
ATXN7 ATXN7L3B AUTS2 B3GNT3 BACH2 BAG2 BAG6 BAZ1B BBX BCAS2 BCL11A BDNF BEST1 BICC1 BIRC2 BLOC1S4 BMPER BNIP3 BPHL BSX BTNL2 C1D C1QTNF9 C1QTNF9B C2CD2
CA5A CA8 CABCOCO1 CACNA1C CACNG2 CACNG3 CADM2 CADM3 CALCR CAMTA1 CAND1 CARMIL1 CASP8 CASP9 CBFA2T3 CBLN1 CCDC102A CCDC141 CCDC149 CCDC169 CCDC179 CCDC43 CCDC57 CCDC68 CCDC93
CCKAR CCND1 CCNY CCR7 CCRL2 CCSER1 CD1D CD247 CD36 CD44 CD47 CD55 CDC42EP3 CDC5L CDC73 CDCA7L CDH11 CDH13 CDH2 CDH6 CDH8 CDHR5 CDK5R2 CDKAL1 CDKL4
CELF2 CELSR2 CEMIP CENPN CEP135 CEP44 CEP68 CEP70 CERK CFAP300 CFAP61 CHCHD3 CHODL CHORDC1 CHRM2 CIP2A CITED2 CITED4 CLCC1 CLIP4 CLPSL2 CLPTM1 CNPY1 CNTN4 CNTN6
CNTNAP5 COA5 COL15A1 COL6A1 COL6A3 COL9A1 COPS4 COPS8 COQ5 COX18 CPEB3 CPEB4 CPSF2 CR2 CRABP1 CRACR2A CRACR2B CREBBP CRELD2 CRLS1 CRTAC1 CSGALNACT2 CSMD1 CSMD3 CSTF3
CTNNB1 CTNNBL1 CTNND2 CTTNBP2NL CUL4A CUX2 CXCL1 CXCL2 CXCL3 CXCR1 CXCR4 CYP2C18 CYP2C19 CYP2C9 CYP7B1 CYRIA CYYR1 DAAM2 DARS1 DAW1 DAXX DAZ1 DAZ2 DAZ3 DAZ4
DAZL DCAF13 DCAF7 DCBLD1 DCLK2 DCP2 DCPS DCTN1 DDX10 DDX4 DDX6 DEGS1 DENND3 DEPDC5 DEPTOR DGKI DHFR DHFR2 DIAPH3 DIP2A DIPK2A DKKL1 DLG2 DLG5 DLGAP2
DLL1 DLX2 DMRT1 DNAH11 DNAH5 DNAJC14 DNAJC22 DOCK4 DPP10 DPPA2 DPYS DRD2 DSCAM DSEL DTNA DUSP14 DUSP19 DUSP4 DYNC1I1 E2F7 EBF2 ECT2L EFCAB11 EFHB EFR3A
EIF4E3 EIF4G1 EIPR1 ELAPOR1 EML1 ENOX1 ENTPD1 EOMES EPDR1 EPHA4 EPHB1 EPRS1 ERBIN ERICH1 ERRFI1 ESCO1 ESR1 ESRP1 ESRRG ESYT3 ETNK1 ETV5 EXO1 EXOC3L2 EXPH5
EXT1 EYA3 EZH2 F2RL2 FADS6 FAM117A FAM135B FAM163B FAM184B FAM53A FAM78B FAM8A1 FAT1 FAT2 FAT3 FBRSL1 FBXL12 FBXL7 FBXO16 FBXO25 FBXO38 FBXO8 FBXW11 FBXW7 FCN1
FCN2 FCRL3 FCRL5 FDX1 FEV FGF12 FGF9 FGR FHDC1 FHIT FICD FKBP5 FLT4 FLYWCH1 FMN2 FMNL3 FMOD FNDC3B FNDC8 FOXC2 FOXG1 FOXP1 FPR1 FRG1 FRMD4B
FTH1 FUCA1 FXR1 FXYD1 FXYD6 FXYD6P3 FZD6 G3BP2 GABBR1 GABRA1 GABRA6 GABRB3 GABRG3 GABRR2 GALK2 GALNT10 GALNT17 GAST GATA2 GATA4 GCLM GDAP2 GHR GIMAP1 GJA3
GK5 GLS GLUL GMDS GMFG GMNN GNAO1 GNE GNL1 GPAT4 GPATCH1 GPATCH2L GPR12 GPR20 GPR35 GPR45 GPR61 GPX5 GRAMD4 GREM2 GRIA4 GRIN2A GRIN3B GRINA GRIP1
GRM3 GRM5 GSDMC GSK3B GTPBP4 GULP1 H2AC25 H2AJ H6PD HACD3 HAO1 HBB HBD HBP1 HDAC4 HDGFL1 HDLBP HELT HGSNAT HIPK1 HIVEP2 HK2 HK3 HLA-DOA HLCS
HLX HMCN1 HMGA2 HMGN1 HOPX HOXB1 HOXB3 HOXC4 HP1BP3 HRK HS3ST3A1 HS3ST4 HSF4 HSPA1B HSPA8 HTR2A IAH1 IBTK ICE2 ID4 IFT140 IGF1 IGF2R IL12A IL18
IL20RA ILF3 IMPA2 INO80D INPP4A INPP5A INTS7 IPO11 IRAK4 IRF6 IRF8 IRS1 IRX2 ISL2 ITGA2 ITGA2B ITGB1 ITGB7 ITPR3 JARID2 JAZF1 KANK3 KANSL1 KAT2B KAT6B
KATNAL2 KCNA1 KCNA4 KCNH1 KCNH5 KCNQ3 KCNT1 KCNU1 KCTD12 KCTD2 KDM3A KDM4B KHDRBS2 KIDINS220 KIF2B KIF5A KIFC1 KLF11 KLF14 KLF16 KLF4 KLF6 KLHDC10 KLHL24 KMO
KMT5B KRTAP11-1 KRTAP4-1 KRTAP5-10 KRTAP5-2 KRTAP5-7 KY LARP4 LARS2 LBR LBX1 LCA5 LDHA LDLR LELP1 LETM1 LHFPL7 LILRA1 LILRA2 LILRA3 LILRA4 LILRA6 LILRB1 LILRB2 LILRB5
LIME1 LINGO4 LIX1 LMCD1 LMNTD1 LMO3 LNPK LPIN1 LPO LRBA LRP3 LRP6 LRRC30 LRRC32 LRRC55 LRRFIP1 LRRN1 LSAMP LSP1 LTBP1 LVRN LY6H LY86 LYPD1 LYPLAL1
LYSMD3 MAB21L4 MACF1 MACIR MAD2L1 MAF MAP3K8 MARCO MARK1 MAST1 MAST4 MATR3 MBL2 MBLAC2 MDN1 MED13L MED17 MED30 MEIS2 MGA MGLL MGMT MIGA1 MITF MKI67
MKNK2 MOCS1 MOGAT1 MPHOSPH8 MRC2 MRFAP1 MRFAP1L1 MRNIP MRPL35 MRPS18B MRPS28 MSL2 MSX2 MTCL1 MTERF2 MTIF2 MTPN MTUS1 MTX3 MUC5B MYO19 MYO1E MYT1L N4BP2 N4BP2L2
NAALADL2 NAGS NBAS NBEA NCALD NCLN NCOA3 NDN NDRG1 NDUFS4 NECAB1 NEDD9 NEK2 NEURL1 NFASC NFATC2 NFIA NFXL1 NINJ2 NMNAT2 NMUR1 NMUR2 NOCT NOL10 NOL4L
NOS1 NOS2 NOTCH4 NOTO NOVA2 NPAS2 NPAS3 NPBWR1 NPFF NPHP4 NPL NR1H4 NR3C1 NR3C2 NRBF2 NRG3 NRXN3 NTM NTN4 NTNG2 NUCKS1 NUDT15 NUDT21 NUP43 OGFRL1
OLFM4 ONECUT3 OPCML OPN3 OPN5 OPRK1 OPRM1 OR10W1 OR2V2 OR4A5 OR4A8 OR4E2 OR51B4 OR52J3 OR52M1 OR5P3 OR6B2 OR8B8 OR9Q2 ORC2 ORC3 OSBP OSBPL8 OSBPL9 OSGEPL1
OTOL1 OTUD7B OTX2 PADI1 PAK1 PARD3 PARD3B PARVA PAX1 PBX2 PCBP2 PCBP3 PCCA PCDH20 PCDHB10 PCDHB11 PCDHB12 PCDHB9 PCDHGA4 PCNX1 PCNX2 PCSK2 PDCD1LG2 PDE3B PDE4B
PDGFRA PDGFRL PDIA5 PDSS2 PELI3 PFKM PHACTR1 PHC1 PHF21A PHGR1 PIGN PIGS PIGU PIK3CA PITX2 PJA2 PKNOX2 PLAG1 PLCB4 PLEKHG1 PLET1 PLK4 PLPBP PLXNB2 PM20D1
PNLIPRP1 PNRC1 POMP POU2F1 PPFIA4 PPM1H PPM1K PPP3CA PPP4R3B PPP6R3 PRDM11 PRDM16 PRDM8 PRKG1 PRKN PRMT6 PRMT7 PROS1 PROSER1 PRP4K PRPF38B PRPF40A PRRC2A PRRX2 PSMB1
PSMC1 PSMD1 PSMD13 PSMD7 PTGER4 PTPRC PTPRF PTPRK PTPRN PTPRN2 PTTG1IP PXDC1 QDPR QKI QRICH1 R3HCC1L RAB28 RAB2B RAB6B RABGAP1L RAD54B RAI14 RALBP1 RALGAPA1 RALGPS1
RAN RANBP9 RASA3 RASAL2 RASGEF1B RBCK1 RBFOX1 RBIS RBM27 RBM33 RBPJL RDX REG3A REG3G RERE RFESD RFPL1 RFPL2 RFPL3 RFPL4A RFPL4AL1 RFX7 RGMA RGS20 RGS7
RGS8 RGS9 RHEB RIC1 RIMBP2 RIMKLB RIMS1 RIMS2 RMDN2 RNASET2 RND3 RNF186 RNF187 RNF20 RNF39 RNF5 RNGTT ROBO3 ROR1 RP1L1 RPL22 RPL22L1 RPL3 RPP38 RPRD1A
RPRD2 RPS6KA2 RSL24D1 RSPH14 RSPO2 RTN4RL2 RTP4 RUFY1 RUNX1 RYR1 S100A10 SACK1B SALL3 SAMD12 SAMD14 SAMTOR SARAF SAXO1 SCN10A SCN5A SCTR SDE2 SDK1 SEH1L SELENOI
SEMA4C SEMA5A SEMA6A SEMA6D SEMA7A SETD3 SFRP1 SFTPC SGCD SGK1 SGO2 SH3BP4 SH3RF1 SH3RF3 SHLD1 SIGLEC15 SIRPD SKAP2 SKOR1 SLC12A7 SLC13A2 SLC13A3 SLC16A12 SLC16A4 SLC1A6
SLC22A23 SLC25A30 SLC25A38 SLC26A7 SLC28A3 SLC30A7 SLC30A9 SLC34A2 SLC35F1 SLC35F3 SLC39A12 SLC39A8 SLC40A1 SLC44A3 SLC46A2 SLC5A8 SLC6A12 SLC6A19 SLC6A3 SLC6A5 SLC7A14 SLC8A1 SLC9A9 SLFN12 SLFN12L
SLIT1 SLITRK1 SLMAP SMAGP SMARCA2 SMARCA4 SMOC1 SMOC2 SNCAIP SNRPF SNTG2 SNX1 SNX13 SNX27 SOCS2 SOCS5 SORCS1 SORCS2 SORL1 SOX1 SOX11 SOX14 SOX17 SOX9 SP5
SPA17 SPART SPATA18 SPATA9 SPIDR SPOCD1 SPON1 SPPL3 SPRR1A SPRR2A SPRR2B SPRR2D SPRR2E SPRR2F SPRR2G SPRY1 SPTBN1 SQOR SRRM1 SRSF12 SRSF8 SSH1 SSTR4 ST18 ST3GAL1
STAB2 STAC STAM STARD13 STAU2 STK32C STMN4 STT3B STX2 STXBP5 SUCNR1 SUGCT SULT1B1 SUPT3H SUPT6H SV2B SYNE1 SYT12 SYT13 SYT16 TACR1 TADA1 TAF4B TAMM41 TAOK3
TAP1 TAS2R19 TAS2R20 TAS2R30 TAS2R31 TAS2R33 TAS2R36 TAS2R43 TAS2R45 TAS2R46 TAS2R50 TASOR2 TBC1D1 TBC1D22A TBCD TBK1 TBX3 TBX4 TBX5 TCERG1L TCHHL1 TCOF1 TEAD4 TENM2 TENM4
TENT5C TET3 TEX15 TEX44 TFAP2A TFPI2 THBD THBS2 THSD7A TIMD4 TINAG TINAGL1 TJP1 TLE4 TM4SF4 TMCC1 TMEM131 TMEM132B TMEM132E TMEM182 TMEM200C TMEM243 TMEM250 TMEM39B TMEM52B
TMEM63A TMPRSS11E TMPRSS11F TMPRSS12 TNFRSF11B TNFSF11 TNK2 TNXA TNXB TPBGL TRDMT1 TRIM16 TRIM16L TRIM28 TRIML1 TRPC7 TRUB1 TSBP1 TSLIG3A TSPAN5 TSPAN8 TTC34 TTC39B TTC8 TUBGCP3
U2AF1 UBALD2 UBE2E1 UBE2G1 UBE2V2 UBE3D UBTD2 UGGT2 ULBP1 ULBP2 ULBP3 UNC5B UNC5C UNC5D USF1 USP19 USP45 USP6NL USP7 UTP18 VCAM1 VCP VGLL4 VIM VPS45
VPS52 VSIG10 VSTM2A VWA1 VWDE WARS2 WASF2 WBP1L WDCP WDFY4 WDR11 WDR5B WLS WNK4 WNT5A XIRP1 XKR6 XYLT1 YTHDC1 YTHDC2 ZBTB24 ZBTB4 ZC3H10 ZCCHC14 ZCRB1
ZDHHC16 ZFAND3 ZFAT ZFHX4 ZFP90 ZFP91 ZFPM1 ZFPM2 ZIC1 ZIC4 ZKSCAN8 ZNF148 ZNF160 ZNF184 ZNF2 ZNF213 ZNF24 ZNF250 ZNF260 ZNF281 ZNF319 ZNF347 ZNF385A ZNF419 ZNF469
ZNF493 ZNF600 ZNF652 ZNF665 ZNF773 ZNF784 ZPLD1 ZSCAN4
